Set: p0010
Species: Homo sapiens
Database: Harmonizome dataset GeneRIF Biological Term Annotations
Set type: biological term
Association: gene-biological term associations from literature-supported statements describing functions of genes
Measurement: association by literature curation

Genes (7):
BRCA2, FOXO1, FANCA, CYP19A1, BDNF, ESR2, SERPINE1
